Organism: Caenorhabditis elegans
Source: WormBase phenotype annotations

Genes whose perturbation gives this phenotype (1):
- valv-1 (Cysteine-rich protein 1): (RNAi) WBPaper00031650

Phenotype: excretory system physiology variant
Animals exhibit variations in any physical or chemical process required for cells as a collective unit of the secretory system to carry out their normal functions or activities or be able to perceive and respond to stimuli, compared to control animals.
Identifier: WBPhenotype:0000610
Parent terms: is a excretory secretory system physiology variant
